# G protein activity

Organism: Xenopus laevis
Source: Gene Ontology annotations
Aspect: molecular function
Evidence codes: IEA electronic annotation; ISS sequence or structural similarity

A molecular function regulator that cycles between active GTP-bound and inactive GDP-bound states. In its active state, binds to a variety of effector proteins to regulate cellular processes. Intrinsic GTPase activity returns the G protein to its GDP-bound state. The return to the GDP-bound state can be accelerated by the action of a GTPase-activating protein (GAP).

Genes annotated directly (2):
- arf6.2.S (ADP ribosylation factor 6 S homeolog): enables, IEA; ISS
- gnat1.L (guanine nucleotide binding protein (G protein), alpha transducing activity polypeptide 1 L homeolog): enables, ISS

Genes annotated directly: enables, IEA (110):
- rab24.S (RAB24, member RAS oncogene family S homeolog)
- rab3c.L (RAB3C, member RAS oncogene family L homeolog)
- rab27b.L (RAB27B, member RAS oncogene family L homeolog)
- rab13.L (RAB13, member RAS oncogene family L homeolog)
- rergl2.L (RAS like estrogen regulated growth inhibitor like 2 L homeolog)
- rab35l.S (RAB35, member RAS oncogene family like S homeolog)
- rab11b.S (RAB11B, member RAS oncogene family gene 1 S homeolog)
- rasl10b.S (RAS like family 10 member B S homeolog)
- cdc42.S (cell division cycle 42 S homeolog)
- XB5824245.S (provisional ortholog of RERG like S homeolog)
- rab15.S (RAB15, member RAS oncogene family S homeolog)
- rab5a.S (RAB5A, member RAS oncogene family S homeolog)
- rab11b.L (RAB11B, member RAS oncogene family gene 1 L homeolog)
- rab5b.S (RAB5B, member RAS oncogene family S homeolog)
- rab4b.S (RAB4B member RAS oncogene family S homeolog)
- rab11b.2.L (RAB11B, member RAS oncogene family, gene 2 L homeolog)
- XB5824245.L (provisional ortholog of RERG like L homeolog)
- rab33b.S (RAB33B, member RAS oncogene family S homeolog)
- rac1.L (Rac family small GTPase 1 L homeolog)
- ralb.L (v-ral simian leukemia viral oncogene homolog B L homeolog)
- rhebl1.S (RHEB like 1 S homeolog)
- rab9b.S (RAB9B, member RAS oncogene family S homeolog)
- rala.L (v-ral simian leukemia viral oncogene homolog A (ras related) L homeolog)
- krasl.S (KRAS proto-oncogene, GTPase like S homeolog)
- rab40b.L (RAB40B, member RAS oncogene family L homeolog)
- rab10l.L (RAB10, member RAS oncogene family like L homeolog)
- rap2b.L (RAP2B, member of RAS oncogene family L homeolog)
- rac2.S (Rac family small GTPase 2 S homeolog)
- rab11a.L (RAB11A, member RAS oncogene family L homeolog)
- rap2a.L (RAP2A, member of RAS oncogene family L homeolog)
- nras.L (neuroblastoma RAS viral (v-ras) oncogene homolog L homeolog)
- rab26.L (RAB26, member RAS oncogene family L homeolog)
- cracr2a.S (calcium release activated channel regulator 2A S homeolog)
- rab30.L (RAB30, member RAS oncogene family L homeolog)
- rab12.L (RAB12, member RAS oncogene family L homeolog)
- rab35l.L (RAB35, member RAS oncogene family like L homeolog)
- rap2c.L (RAP2C, member of RAS oncogene family L homeolog)
- kras.L (KRAS proto-oncogene, GTPase L homeolog)
- rabl2b.L (RAB, member of RAS oncogene family like 2B L homeolog)
- rap1b.L (RAP1B, member of RAS oncogene family L homeolog)
- rab8a.L (RAB8A, member RAS oncogene family L homeolog)
- rac3.S (Rac family small GTPase 3 S homeolog)
- rasl11b.L (RAS like family 11 member B L homeolog)
- cdc42.L (cell division cycle 42 L homeolog)
- rab20.L (RAB20, member RAS oncogene family L homeolog)
- krasl.L (KRAS proto-oncogene, GTPase like L homeolog)
- rasl11a.L (RAS like family 11 member A L homeolog)
- rab26.S (RAB26, member RAS oncogene family S homeolog)
- rergl.L (RERG/RAS-like L homeolog)
- rab40c.L (RAB40C, member RAS oncogene family L homeolog)
- rab11a.S (RAB11A, member RAS oncogene family S homeolog)
- kras.S (KRAS proto-oncogene, GTPase S homeolog)
- rap2b.S (RAP2B, member of RAS oncogene family S homeolog)
- rab34.L (RAB34, member RAS oncogene family L homeolog)
- rab36.L (RAB36, member RAS oncogene family L homeolog)
- rab34.S (RAB34, member RAS oncogene family S homeolog)
- rab8b.S (RAB8B, member RAS oncogene family S homeolog)
- rap2a.S (RAP2A, member of RAS oncogene family S homeolog)
- arf5.L (ARF GTPase 5 L homeolog)
- rab40c.S (RAB40C, member RAS oncogene family S homeolog)
- rab3d.S (RAB3D, member RAS oncogene family S homeolog)
- rab8b.L (RAB8B, member RAS oncogene family L homeolog)
- rab3a.L (RAB3A, member RAS oncogene family L homeolog)
- rab27b.S (RAB27B, member RAS oncogene family S homeolog)
- rab9a.L (RAB9A, member RAS oncogene family L homeolog)
- rap1a.L (RAP1A, member of RAS oncogene family L homeolog)
- rab37.L (RAB37, member RAS oncogene family L homeolog)
- rab33b.L (RAB33B, member RAS oncogene family L homeolog)
- rab24.L (RAB24, member RAS oncogene family L homeolog)
- rab3c.S (RAB3C, member RAS oncogene family S homeolog)
- sar1a.L (secretion associated, Ras related GTPase 1A L homeolog)
- rab33a.L (RAB33A, member RAS oncogene family L homeolog)
- rab15.L (RAB15, member RAS oncogene family L homeolog)
- rab5a.L (RAB5A, member RAS oncogene family L homeolog)
- sar1a.S (secretion associated, Ras related GTPase 1A S homeolog)
- rab3d.L (RAB3D, member RAS oncogene family L homeolog)
- rab44.L (RAB44, member RAS oncogene family L homeolog)
- rap2c.S (RAP2C, member of RAS oncogene family S homeolog)
- rab4b.L (RAB4B member RAS oncogene family L homeolog)
- rab3b.S (RAB3B, member RAS oncogene family S homeolog)
- ralb.S (v-ral simian leukemia viral oncogene homolog B S homeolog)
- rit1.L (Ras-like without CAAX 1 L homeolog)
- rab11b.2.S (RAB11B, member RAS oncogene family, gene 2 S homeolog)
- sar1b.L (secretion associated, Ras related GTPase 1B L homeolog)
- hras.L (HRas proto-oncogene, GTPase L homeolog)
- rab9b.L (RAB9B, member RAS oncogene family L homeolog)
- rab5b.L (RAB5B, member RAS oncogene family L homeolog)
- rab20.S (RAB20, member RAS oncogene family S homeolog)
- rabl2b.S (RAB, member of RAS oncogene family like 2B S homeolog)
- rac2.L (Rac family small GTPase 2 L homeolog)
- rab18.S (RAB18, member RAS oncogene family S homeolog)
- rap1b.S (RAP1B, member of RAS oncogene family S homeolog)
- rap1a.S (RAP1A, member of RAS oncogene family S homeolog)
- rab10.L (RAB10, member RAS oncogene family L homeolog)
- rab14.S (RAB14, member RAS oncogene family S homeolog)
- rab3a.S (RAB3A, member RAS oncogene family S homeolog)
- rab23.S (RAB23, member RAS oncogene family S homeolog)
- rab27a.L (RAB27A, member RAS oncogene family L homeolog)
- rab5c.L (RAB5C, member RAS oncogene family L homeolog)
- rerg.L (RAS like estrogen regulated growth inhibitor L homeolog)
- rasl10b.L (RAS like family 10 member B L homeolog)
- rab12.S (RAB12, member RAS oncogene family S homeolog)
- rab9a.S (RAB9A, member RAS oncogene family S homeolog)
- rab19.L (RAB19, member RAS oncogene family L homeolog)
- rab27a.S (RAB27A, member RAS oncogene family S homeolog)
- rabl3.S (RAB, member of RAS oncogene family-like 3 S homeolog)
- rasl11b.S (RAS like family 11 member B S homeolog)
- rasl11a.S (RAS like family 11 member A S homeolog)
- rab30.S (RAB30, member RAS oncogene family S homeolog)
- rab3b.L (RAB3B, member RAS oncogene family L homeolog)

Identifier: GO:0003925
Synonyms: signaling G protein activity
Parent terms: is a GTPase activity; is a molecular function regulator activity
